Gene group: Thioredoxins (TRX)
Species: Drosophila melanogaster
Database: FlyBase gene groups
Identifier: FBgg0001698
Parent terms: subgroup of Sulfur group oxidoreductases (OXRS)

Members (9):
CG8517, Txl, TrxT, CG5554, Trx2, dhd, CG8993, Tmx3, CG13473
